Organism: Homo sapiens
Source: miEAA, miRPathDB GO Biological process mature

microRNAs (1):
- hsa-miR-103a-3p

microRNA set: negative regulation of transcription by competitive promoter binding
